Relations of Homo sapiens TGFB1 in curated interaction databases, through Pathway Commons

TGFB1 interacts with ABCF2 (BioGRID) [PMID 27684187]; ACACA (BioGRID) [PMID 27684187]; ACTG1 (BioGRID) [PMID 27684187]; ACVRL1 (DIP/BioGRID/HPRD) [PMID 8242742, 10187774, 10716993]; ADAMTSL4 (IntAct/BioGRID) [PMID 32296183]; ADSL (BioGRID) [PMID 27684187]; ADSS2 (BioGRID) [PMID 27684187]; AGR3 (IntAct/BioGRID) [PMID 25640309]; AKAP8L (BioGRID) [PMID 27684187]; ALDH18A1 (BioGRID) [PMID 27684187]; ANGPTL4 (IntAct/BioGRID) [PMID 25640309]; APC (IntAct/BioGRID) [PMID 24412244]; APP (BIND/IntAct/BioGRID/HPRD) [PMID 2119582, 12099698, 12867422, 25241761, 27684187]; AR (BIND) [PMID 16137620]; ATF2 (BIND) [PMID 15546613]; ATP1A3 (BioGRID) [PMID 27684187]; ATP5F1A (BioGRID) [PMID 27684187]; ATP6V1E1 (BioGRID) [PMID 27684187]; AURKA (IntAct/BioGRID) [PMID 24412244]; AXIN2 (IntAct/BioGRID) [PMID 24412244]; BAG2 (BioGRID) [PMID 27684187]; BCAS3 (IntAct/BioGRID) [PMID 25640309]; BCAS4 (BioGRID) [PMID 25640309]; BCL10 (IntAct/BioGRID) [PMID 24412244]; BGN (BioGRID/HPRD) [PMID 8093006, 10383378].
TGFB1 interacts with BLID (IntAct/BioGRID) [PMID 25640309]; BLVRA (BIND) [PMID 16137620]; BMP2 (HPRD) [PMID 11456401]; BMP3 (HPRD) [PMID 9434787]; BMPR1A (IntAct/BioGRID) [PMID 24412244]; BUB1 (IntAct/BioGRID) [PMID 24412244]; C1orf54 (BioGRID) [PMID 33961781]; CAD (BioGRID) [PMID 27684187]; CANX (BioGRID) [PMID 27684187]; CAPN1 (BioGRID) [PMID 27684187]; CARM1 (BIND) [PMID 16137620]; CATSPER1 (IntAct/BioGRID) [PMID 32296183]; CCDC33 (BioGRID) [PMID 25416956]; CCL3 (HPRD) [PMID 8568261]; CCL5 (IntAct/BioGRID) [PMID 25640309]; CCN2 (HPRD) [PMID 10457363]; CCT2 (BioGRID) [PMID 27684187]; CCT6A (BioGRID) [PMID 27684187]; CCT8 (BioGRID) [PMID 27684187]; CDC20 (BioGRID) [PMID 27684187]; CDC37 (BioGRID) [PMID 27684187]; CDC6 (BIND) [PMID 16109380]; CDH1 (BioGRID) [PMID 27684187]; CDH23 (BioGRID) [PMID 33961781]; CDK9 (BioGRID) [PMID 27684187].
TGFB1 interacts with CDKN2A (IntAct/BioGRID) [PMID 24412244]; CFTR (IntAct) [PMID 35156780]; CILP (IntAct) [PMID 15864306]; CLDN11 (BIND) [PMID 15924147]; CLNS1A (BioGRID) [PMID 27684187]; COL2A1 (BioGRID/HPRD) [PMID 10085302]; COPB1 (BioGRID) [PMID 27684187]; CREBBP (BIND) [PMID 15829968]; CST6 (IntAct/BioGRID) [PMID 25640309]; CTBP1 (BioGRID) [PMID 27684187]; CTCF (HPRD) [PMID 12099698]; CTNNB1 (BIND) [PMID 15829968]; CTNND1 (BioGRID) [PMID 27684187]; CYSRT1 (IntAct/BioGRID) [PMID 32296183]; DAXX (IntAct/BioGRID/HPRD) [PMID 11483955, 25241761]; DCN (BioGRID/HPRD) [PMID 7638106, 7798269, 8093006, 9675033]; DDB1 (BioGRID) [PMID 27684187]; DDX1 (BioGRID) [PMID 27684187]; DDX39B (BioGRID) [PMID 27684187]; DDX3X (BioGRID) [PMID 27684187]; DDX5 (BioGRID) [PMID 27684187]; DEFA1 (IntAct/BioGRID) [PMID 28514442, 33961781]; DEFA1B (IntAct/BioGRID) [PMID 28514442, 33961781]; DHPS (BioGRID) [PMID 27684187]; DIP2A (IntAct) [PMID 20860622].
TGFB1 interacts with DIRAS3 (IntAct/BioGRID) [PMID 25640309]; DLC1 (IntAct/BioGRID) [PMID 24412244]; DNAJA1 (BioGRID) [PMID 27684187]; DNAJA2 (BioGRID) [PMID 27684187]; DOT1L (BioGRID) [PMID 27684187]; DPT (HPRD) [PMID 9895299]; E2F4 (BIND) [PMID 11799067, 15525513, 15782160]; EDN3 (BioGRID) [PMID 33961781]; EEF1A1 (BioGRID) [PMID 27684187]; EEF1B2 (BioGRID) [PMID 27684187]; EEF2 (BioGRID) [PMID 27684187]; EFEMP1 (BioGRID) [PMID 33961781]; EGFR (IntAct/BioGRID) [PMID 24412244, 35384245]; EIF1AX (BioGRID) [PMID 26186194]; EIF3I (HPRD) [PMID 9813058]; EIF4A3 (BioGRID) [PMID 27684187]; EIF4H (BioGRID) [PMID 27684187]; EIF5B (BioGRID) [PMID 27684187]; EIF6 (BioGRID) [PMID 27684187]; EMD (BioGRID) [PMID 27684187]; ENG (IntAct/BioGRID/HPRD) [PMID 1326540, 12015308, 20856203]; EP300 (BIND) [PMID 16137620]; EPHA2 (BioGRID) [PMID 27684187]; EPHA7 (BioGRID) [PMID 33961781]; EPRS1 (BioGRID) [PMID 27684187].
TGFB1 interacts with EPS15 (BioGRID) [PMID 19109251]; ERBB2 (IntAct/BioGRID) [PMID 24412244]; ERP44 (IntAct/BioGRID) [PMID 28514442, 33961781]; ESRRA (BioGRID) [PMID 35069845]; FBLN5 (BioGRID) [PMID 33961781]; FBXO2 (BioGRID) [PMID 33961781]; FBXO6 (IntAct/BioGRID) [PMID 22268729, 30833792, 32409323]; FBXW7 (IntAct/BioGRID) [PMID 24412244]; FCHO1 (IntAct/BioGRID) [PMID 32296183]; FCN1 (BioGRID/HPRD) [PMID 7686157]; FEM1B (BioGRID) [PMID 26186194]; FHL2 (BioGRID) [PMID 27684187]; FHL3 (BioGRID) [PMID 27684187]; FIBIN (BioGRID) [PMID 33961781]; FKBP1A (BioGRID) [PMID 11960000, 23734213]; FLNA (BioGRID) [PMID 27684187]; FMOD (BioGRID/HPRD) [PMID 8093006]; FNTA (BioGRID/HPRD) [PMID 8599089]; FSTL1 (IntAct) [PMID 20860622]; FSTL4 (BioGRID) [PMID 33961781]; FTSJ3 (BioGRID) [PMID 27684187]; FXR2 (BioGRID) [PMID 27684187]; GANAB (BioGRID) [PMID 27684187]; GART (BioGRID) [PMID 27684187]; GFPT1 (BioGRID) [PMID 27684187].
TGFB1 interacts with GGH (BioGRID) [PMID 33961781]; GMPS (BioGRID) [PMID 27684187]; GREB1 (IntAct/BioGRID) [PMID 25640309]; HECTD1 (BioGRID) [PMID 27684187]; HLA-A (BioGRID) [PMID 27684187]; HMGA1 (BIND) [PMID 15924147]; HNF1B (BioGRID) [PMID 27684187]; HNRNPK (BioGRID) [PMID 27684187]; HNRNPU (BioGRID) [PMID 27684187]; HOXA1 (IntAct/BioGRID) [PMID 32296183]; HOXC6 (IntAct/BioGRID) [PMID 25640309]; HSPA1A (BioGRID) [PMID 27684187]; HSPA1B (BioGRID) [PMID 27684187]; HSPA5 (BioGRID) [PMID 27684187]; HSPA7 (BioGRID) [PMID 27684187]; HSPA8 (BioGRID) [PMID 27684187]; HSPA9 (BioGRID) [PMID 27684187]; HSPB1 (BioGRID) [PMID 27684187]; HSPD1 (BioGRID) [PMID 27684187]; HSPH1 (BioGRID) [PMID 27684187]; HTR1B (BioGRID) [PMID 33961781]; HUWE1 (BioGRID) [PMID 27684187]; IGFL3 (BioGRID) [PMID 33961781]; IL5RA (BioGRID) [PMID 33961781]; IMMT (BioGRID) [PMID 27684187].
TGFB1 interacts with IMPDH1 (BioGRID) [PMID 27684187]; IMPDH2 (BioGRID) [PMID 27684187]; ITGAV (IntAct/DIP/HPRD) [PMID 11970960, 21677751]; ITGB6 (IntAct/DIP/HPRD) [PMID 10025398, 21677751]; ITGB8 (BioGRID/HPRD) [PMID 11970960, 33961781]; ITPR3 (BioGRID) [PMID 27684187]; JUN (BIND) [PMID 15546613]; KAT5 (BIND) [PMID 15829968]; KCMF1 (BioGRID) [PMID 27684187]; KIF4A (BioGRID) [PMID 27684187]; KLK5 (IntAct/BioGRID) [PMID 25640309]; KLK7 (IntAct/BioGRID) [PMID 25640309]; KLK9 (IntAct/BioGRID) [PMID 25640309]; KRT18 (BioGRID) [PMID 27684187]; KRTAP1-1 (IntAct/BioGRID) [PMID 32296183]; KRTAP1-3 (IntAct/BioGRID) [PMID 32296183]; KRTAP10-8 (IntAct/BioGRID) [PMID 32296183]; KRTAP4-11 (IntAct/BioGRID) [PMID 32296183]; LAMB1 (IntAct/BioGRID) [PMID 20936779, 27684187]; LAMC1 (IntAct/BioGRID) [PMID 26186194, 28514442, 33961781]; LAMC3 (BioGRID) [PMID 33961781]; LAMTOR5 (BioGRID) [PMID 23241634]; LCE1A (IntAct/BioGRID) [PMID 32296183]; LCE1C (IntAct/BioGRID) [PMID 32296183]; LCE1D (IntAct/BioGRID) [PMID 32296183].
TGFB1 interacts with LCE2B (IntAct/BioGRID) [PMID 32296183]; LCE2C (IntAct/BioGRID) [PMID 32296183]; LCE3A (IntAct/BioGRID) [PMID 32296183]; LCE3B (IntAct/BioGRID) [PMID 32296183]; LCE3D (IntAct/BioGRID) [PMID 32296183]; LPXN (IntAct/BioGRID) [PMID 32296183]; LRRC32 (IntAct/DIP/BioGRID) [PMID 19651619, 28514442, 33961781]; LRRC47 (BioGRID) [PMID 27684187]; LTBP1 (IntAct/DIP/BioGRID) [PMID 10930463, 12429738, 21677751]; LTBP3 (BioGRID/HPRD) [PMID 12062452, 33961781]; LTBP4 (HPRD) [PMID 9660815]; LY6H (BioGRID) [PMID 33961781]; LY86 (BioGRID) [PMID 33961781]; LYZL1 (BioGRID) [PMID 33961781]; MAGI1 (BioGRID) [PMID 27684187]; MAP2K3 (BioGRID) [PMID 27684187]; MBD3 (BIND) [PMID 14633992]; MCC (IntAct/BioGRID) [PMID 24412244]; MCM4 (BioGRID) [PMID 27684187]; MCM5 (BIND) [PMID 16109380]; MCM7 (BioGRID) [PMID 27684187]; MECP2 (BIND) [PMID 14633992]; MED1 (BIND) [PMID 16137620]; MEOX2 (IntAct/BioGRID) [PMID 25416956]; MKLN1 (BioGRID) [PMID 33961781].
TGFB1 interacts with MLH3 (IntAct/BioGRID) [PMID 24412244]; MMP14 (HPRD) [PMID 11970960]; MMP2 (IntAct/BioGRID/HPRD) [PMID 10652271, 25241761]; MMP9 (IntAct/BioGRID) [PMID 10652271, 25241761]; MTA3 (IntAct/BioGRID) [PMID 25640309]; NCOA1 (BIND) [PMID 16137620]; NCOA2 (BIND) [PMID 16137620]; NCOA3 (BIND) [PMID 16137620]; NDUFS3 (BioGRID) [PMID 27684187]; NICOL1 (IntAct/BioGRID) [PMID 26186194, 28514442, 33961781]; NMT1 (IntAct/BioGRID) [PMID 26186194, 28514442, 33961781]; NMT2 (IntAct/BioGRID) [PMID 26186194, 28514442, 33961781]; NRROS (IntAct/BioGRID) [PMID 28514442, 33961781]; NSD3 (IntAct/BioGRID) [PMID 25640309]; NSF (BioGRID) [PMID 27684187]; NUDCD2 (BioGRID) [PMID 27684187]; NUP107 (BioGRID) [PMID 27684187]; NUP98 (BioGRID) [PMID 27684187]; OBSL1 (BioGRID) [PMID 31343991]; OIT3 (BioGRID) [PMID 33961781]; ORC1 (BIND) [PMID 16109380]; ORC2 (BIND) [PMID 15910003, 16109380]; ORC4 (BIND) [PMID 16109380]; P4HB (IntAct/BioGRID) [PMID 32296183]; PCBP1 (BioGRID) [PMID 27684187].
TGFB1 interacts with PCNA (BioGRID) [PMID 27684187]; PDGFRA (BioGRID) [PMID 33961781]; PDGFRL (IntAct/BioGRID) [PMID 24412244]; PDHA1 (BioGRID) [PMID 27684187]; PDIA3 (BioGRID) [PMID 27684187]; PDLIM2 (IntAct/BioGRID) [PMID 25640309]; PIK3R1 (BioGRID) [PMID 15657037]; PLA2G10 (IntAct/BioGRID) [PMID 28514442, 33961781]; PLIN3 (BioGRID) [PMID 27684187]; PNLIPRP2 (BioGRID) [PMID 33961781]; POLR2A (BIND/BioGRID) [PMID 15899964, 27684187]; PON2 (BioGRID) [PMID 33961781]; POU4F2 (IntAct/BioGRID) [PMID 32296183]; PPP2R1A (BioGRID) [PMID 27684187]; PPP6R3 (BioGRID) [PMID 27684187]; PRG2 (BioGRID) [PMID 33961781]; PRKDC (BioGRID) [PMID 27684187]; PRRX1 (BioGRID) [PMID 34131109]; PRSS50 (IntAct/BioGRID) [PMID 25640309]; PSG1 (IntAct) [PMID 25548275]; PSG9 (IntAct) [PMID 27389696]; PSMA1 (BioGRID) [PMID 27684187]; PSMC3 (BioGRID) [PMID 27684187]; PSMC3IP (IntAct/BioGRID) [PMID 25640309]; PSMC5 (BioGRID) [PMID 27684187].
TGFB1 interacts with PTCH1 (BioGRID) [PMID 33961781]; PZP (BioGRID/HPRD) [PMID 7513640]; RACK1 (BioGRID) [PMID 27684187]; RAD51 (BioGRID) [PMID 27684187]; RANBP9 (BioGRID) [PMID 27684187]; RANGAP1 (BioGRID) [PMID 27684187]; RAPGEF3 (BioGRID) [PMID 32296183]; RBL2 (BIND) [PMID 15525513]; RETNLB (BioGRID) [PMID 33961781]; RHOA (BioGRID) [PMID 27684187]; RHOG (BioGRID) [PMID 27684187]; RMND5A (BioGRID) [PMID 26186194]; RPL10 (BioGRID) [PMID 27684187]; RPL11 (BioGRID) [PMID 27684187]; RPL12 (BioGRID) [PMID 27684187]; RPL13 (BioGRID) [PMID 27684187]; RPL23A (BioGRID) [PMID 27684187]; RPL24 (BioGRID) [PMID 27684187]; RPL27A (BioGRID) [PMID 27684187]; RPL38 (BioGRID) [PMID 27684187]; RPL7 (BioGRID) [PMID 27684187]; RPL9 (BioGRID) [PMID 27684187]; RPL9P7 (BioGRID) [PMID 27684187]; RPL9P8 (BioGRID) [PMID 27684187]; RPN1 (BioGRID) [PMID 27684187].
TGFB1 interacts with RPS10 (BioGRID) [PMID 27684187]; RPS11 (BioGRID) [PMID 27684187]; RPS12 (BioGRID) [PMID 27684187]; RPS13 (BioGRID) [PMID 27684187]; RPS15A (BioGRID) [PMID 27684187]; RPS18 (BioGRID) [PMID 27684187]; RPS27 (BioGRID) [PMID 27684187]; RPS3 (BioGRID) [PMID 27684187]; RPS3A (BioGRID) [PMID 27684187]; RPS4X (BioGRID) [PMID 27684187]; RPS5 (BioGRID) [PMID 27684187]; RPS6 (BioGRID) [PMID 27684187]; RPS8 (BioGRID) [PMID 27684187]; RUVBL1 (BIND/BioGRID) [PMID 15829968, 27684187]; RUVBL2 (BioGRID) [PMID 27684187]; SCGB2A2 (BioGRID) [PMID 33961781]; SCGB3A1 (IntAct/BioGRID) [PMID 25640309]; SDC2 (HPRD) [PMID 14976204]; SERPINB13 (BIND) [PMID 15829968]; SF1 (BioGRID) [PMID 27684187]; SLC25A5 (BioGRID) [PMID 27684187]; SLC35G2 (BioGRID) [PMID 26186194]; SLC39A7 (BioGRID) [PMID 33961781]; SLURP1 (BioGRID) [PMID 33961781]; SMAD3 (BioGRID/HPRD) [PMID 12099698, 27684187].
TGFB1 interacts with SMAD4 (HPRD) [PMID 12099698]; SMC1A (BioGRID) [PMID 27684187]; SMC3 (BioGRID) [PMID 27684187]; SMC4 (BioGRID) [PMID 27684187]; SMU1 (BioGRID) [PMID 27684187]; SNAI1 (IntAct/BioGRID) [PMID 25640309]; SOX2 (BioGRID) [PMID 34732716]; SP1 (BIND) [PMID 15838506]; SPARC (HPRD) [PMID 15034927]; SQSTM1 (BioGRID) [PMID 27684187]; SRPK1 (BioGRID) [PMID 27684187]; SRRM1 (BioGRID) [PMID 27684187]; SRRM2 (BioGRID) [PMID 27684187]; ST14 (IntAct/BioGRID) [PMID 25640309]; STAT1 (BioGRID) [PMID 27684187]; STOML2 (BioGRID) [PMID 27684187]; STUB1 (BioGRID) [PMID 27684187, 35701426]; SUMO2 (BioGRID) [PMID 27684187]; TAF1 (BIND) [PMID 15899964, 15988478]; TBP (BIND) [PMID 16137620]; TGFB2 (BioGRID/HPRD) [PMID 11157754, 27684187, 33961781]; TGFBR1 (BIND/IntAct/DIP/BioGRID/HPRD) [PMID 1333888, 7706250, 7852346, 8047140, 8235612, 8246946 and 9 more]; TGFBR2 (BIND/IntAct/DIP/BioGRID/HPRD) [PMID 1333888, 7706250, 7744874, 7852346, 7878020, 7935686 and 12 more]; TGFBR3 (IntAct/DIP/BioGRID/HPRD) [PMID 7935686, 8106553, 9312157, 10519421, 11278442, 11323414 and 1 more]; TGOLN2 (BioGRID) [PMID 35696571].
TGFB1 interacts with THBS1 (IntAct/BioGRID/HPRD) [PMID 1550960, 15864306]; THRAP3 (BioGRID) [PMID 27684187]; THRSP (IntAct/BioGRID) [PMID 25640309]; TIMM8B (BioGRID) [PMID 27684187]; TLR2 (IntAct/BioGRID) [PMID 24412244]; TMEM106B (BioGRID) [PMID 33545068]; TMEM25 (BioGRID) [PMID 33961781]; TNXB (IntAct) [PMID 35443807]; TP53 (BIND) [PMID 16009130]; TP73 (BIND) [PMID 15893728]; TRIM25 (BioGRID) [PMID 29117863]; TRIP13 (BioGRID) [PMID 27684187]; TUBA4A (BioGRID) [PMID 27684187]; TUBB (BioGRID) [PMID 27684187]; TUFM (BioGRID) [PMID 27684187]; TXN (BioGRID) [PMID 27684187]; TXNRD2 (HPRD) [PMID 15247411]; UBR1 (IntAct/BioGRID) [PMID 26186194, 27684187, 28514442, 33961781]; UBR2 (BioGRID) [PMID 27684187]; VASN (BioGRID) [PMID 15247411]; VTN (BioGRID/HPRD) [PMID 11796824]; WDR5 (BioGRID) [PMID 27684187]; WDR77 (BioGRID) [PMID 27684187]; WFIKKN1 (IntAct) [PMID 21054789]; WFIKKN2 (IntAct) [PMID 21054789].
TGFB1 interacts with XRCC5 (BIND) [PMID 15910003]; YWHAE (BioGRID/HPRD) [PMID 11172812]; YWHAQ (BioGRID) [PMID 27684187]; ZNG1A (BioGRID) [PMID 27684187].
TGFB1 is in a complex with IGF2R (CORUM) [PMID 10092105]; ITGAV (CORUM) [PMID 11970960]; ITGB8 (CORUM) [PMID 11970960]; MMP14 (CORUM) [PMID 11970960]; PLAU (CORUM) [PMID 10092105]; PLAUR (CORUM) [PMID 10092105]; PLG (CORUM) [PMID 10092105]; TGFBR1 (CORUM) [PMID 8051105, 11752591, 16289576]; TGFBR2 (CORUM) [PMID 7521335, 8051105, 11752591, 16289576].